Organism: Mus musculus
Source: TFLink, small- and large-scale evidence (part 2 of 4)

Targets, continued:
E130116L18Rik, E2f1, E2f2, E2f5, E2f7, E2f8, E4f1, Eaf2, Eapp, Ears2, Ebag9, Ebf1, Ebf2, Ebf3, Ebf4, Ebna1bp2, Ebp, Ecd, Ece1, Ece2, Ech1, Echdc1, Echdc2, Echdc3, Echs1,
Eci1, Eci2, Eci3, Ecm1, Ecpas, Ecscr, Ect2l, Edar, Edc4, Eddm13, Eddm3b, Edem1, Edem2, Edem3, Edf1, Edn3, Ednra, Ednrb, Eea1, Eed, Eef1a1, Eef1a2, Eef1akmt1, Eef1akmt2, Eef1akmt3,
Eef1akmt4, Eef1d, Eef1g, Eef2k, Eef2kmt, Eefsec, Eeig1, Eeig2, Efcab10, Efcab11, Efcab12, Efcab14, Efcab3, Efcab5, Efcab6, Efcab7, Efcab9, Efcc1, Efemp1, Efemp2, Efhc1, Efhc2, Efhd1, Efhd2, Efl1,
Efna1, Efna2, Efna3, Efna4, Efna5, Efnb1, Efnb2, Efnb3, Efr3a, Efr3b, Efs, Eftud2, Egf, Egfem1, Egfl7, Egflam, Egfr, Egln1, Egln2, Egr2, Egr4, Ehbp1, Ehbp1l1, Ehd1, Ehd2,
Ehd3, Ehd4, Ehhadh, Ehmt1, Ei24, Eid1, Eid2, Eif1a, Eif1ad, Eif1ax, Eif1b, Eif2a, Eif2ak1, Eif2ak2, Eif2ak3, Eif2ak4, Eif2b1, Eif2b2, Eif2b3, Eif2b4, Eif2b5, Eif2d, Eif2s2, Eif2s3x, Eif2s3y,
Eif3b, Eif3d, Eif3f, Eif3j1, Eif3k, Eif3l, Eif3m, Eif4a1, Eif4a2, Eif4a3, Eif4b, Eif4e2, Eif4e3, Eif4ebp1, Eif4ebp2, Eif4ebp3, Eif4enif1, Eif4g1, Eif4g2, Eif4g3, Eif4h, Eif5, Eif5a2, Eif5b, Eif6,
Elac2, Elapor1, Elapor2, Elavl1, Elavl2, Elf1, Elf2, Elf3, Elf5, Elfn1, Elfn2, Elk1, Elk4, Ell, Elmo1, Elmo2, Elmo3, Elmod3, Eln, Eloa, Elob, Eloc, Elof1, Elovl1, Elovl2,
Elovl3, Elovl6, Elovl7, Elp1, Elp3, Elp4, Emb, Emc1, Emc2, Emc3, Emc4, Emc8, Emc9, Emd, Eme2, Emg1, Emid1, Emilin1, Eml1, Eml2, Eml4, Eml6, Emp1, Emp3, Emx1,
Emx2, En2, Enah, Enc1, Endod1, Endog, Endou, Endov, Eng, Engase, Enho, Enkd1, Enkur, Eno1, Eno2, Eno4, Enoph1, Enox1, Enpp1, Enpp2, Enpp4, Enpp5, Enpp6, Entpd1, Entpd2,
Entpd3, Entpd5, Entpd6, Entpd7, Entpd8, Entr1, Entrep1, Entrep2, Entrep3, Eny2, Eogt, Eomes, Ep300, Ep400, Epas1, Epb41, Epb41l1, Epb41l2, Epb41l3, Epb41l4a, Epb41l4b, Epb41l5, Epb42, Epc1, Epc2,
Epdr1, Epha10, Epha2, Epha3, Epha4, Epha5, Epha6, Epha7, Ephb2, Ephb3, Ephb6, Ephx1, Ephx2, Ephx3, Ephx4, Epm2a, Epm2aip1, Epn1, Epn2, Epn3, Epo, Epop, Epor, Eprs1, Eps15,
Eps15l1, Eps8, Eps8l1, Eps8l2, Eps8l3, Epsti1, Eral1, Erap1, Erbb2, Erbb3, Erbin, Erc1, Erc2, Ercc1, Ercc2, Ercc4, Ercc5, Ercc6, Ercc6l, Ercc6l2, Ercc8, Ereg, Erfe, Erg28, Ergic1,
Ergic3, Erh, Eri2, Eri3, Erich2, Erich6, Erich6b, Erlec1, Erlin1, Erlin2, Ermp1, Ern1, Ern2, Ero1a, Ero1b, Esam, Esco1, Esco2, Esf1, Espl1, Espn, Espnl, Esr1, Esr2, Esrp2,
Esrra, Esrrb, Esrrg, Esx1, Esyt2, Esyt3, Etaa1, Etfa, Etfb, Etfdh, Etfrf1, Ethe1, Etl4, Etnk1, Etnppl, Ets1, Etv1, Etv2, Etv3, Etv4, Etv5, Etv6, Eva1a, Eva1b, Eva1c,
Evc, Evc2, Evi2a, Evi5, Evi5l, Evl, Evpl, Evx2, Ewsr1, Exd1, Exd2, Exo1, Exo5, Exoc1, Exoc1l, Exoc2, Exoc3, Exoc3l, Exoc3l4, Exoc4, Exoc6b, Exoc7, Exoc8, Exog, Exosc1,
Exosc2, Exosc3, Exosc4, Exosc5, Exosc7, Exosc8, Exosc9, Exph5, Ext1, Ext2, Extl1, Extl2, Extl3, Eya1, Eya3, Eya4, Ezh1, Ezh2, Ezr, F10, F11r, F12, F2, F2r, F2rl1,
F2rl3, F5, F7, F830045P16Rik, F930015N05Rik, Fa2h, Faah, Faap100, Faap20, Faap24, Fabp5, Fabp7, Fadd, Fads1, Fads2, Faf1, Faf2, Fah, Fahd1, Fahd2a, Faim, Faim2, Faiml, Fam107a, Fam107b,
Fam110a, Fam110b, Fam110c, Fam110d, Fam111a, Fam114a1, Fam114a2, Fam117b, Fam120a, Fam120b, Fam124a, Fam131a, Fam131b, Fam133b, Fam135a, Fam135b, Fam13a, Fam13c, Fam149a, Fam149b, Fam151a, Fam151b, Fam161a, Fam161b, Fam162a,
Fam162b, Fam163a, Fam167a, Fam169a, Fam169b, Fam171a1, Fam171b, Fam174a, Fam174b, Fam178b, Fam180a, Fam181a, Fam184a, Fam186a, Fam187b, Fam193a, Fam193b, Fam209, Fam20a, Fam20b, Fam20c, Fam216a, Fam217b, Fam219a, Fam219b,
Fam220a, Fam221a, Fam221b, Fam222a, Fam222b, Fam227a, Fam227b, Fam228b, Fam229b, Fam234b, Fam241a, Fam241b, Fam25a, Fam32a, Fam3a, Fam3b, Fam3c, Fam43b, Fam47e, Fam50a, Fam53a, Fam53b, Fam72a, Fam76a, Fam76b,
Fam78a, Fam81a, Fam89a, Fam89b, Fam8a1, Fam90a1b, Fam91a1, Fam98b, Fam98c, Fan1, Fanca, Fancb, Fancc, Fancd2, Fancf, Fancg, Fanci, Fancl, Fank1, Far1, Farp1, Farp2, Fars2, Farsa, Fas,
Fastk, Fastkd1, Fastkd3, Fat1, Fat2, Faxc, Fbf1, Fbh1, Fblim1, Fbll1, Fbln1, Fbln2, Fbln5, Fbln7, Fbn1, Fbp1, Fbrs, Fbrsl1, Fbxl12, Fbxl13, Fbxl14, Fbxl15, Fbxl16, Fbxl17, Fbxl18,
Fbxl19, Fbxl2, Fbxl20, Fbxl21, Fbxl3, Fbxl4, Fbxl5, Fbxl6, Fbxl7, Fbxl8, Fbxl9, Fbxo10, Fbxo17, Fbxo21, Fbxo22, Fbxo24, Fbxo25, Fbxo27, Fbxo28, Fbxo30, Fbxo31, Fbxo32, Fbxo33, Fbxo34, Fbxo36,
Fbxo39, Fbxo4, Fbxo40, Fbxo41, Fbxo42, Fbxo43, Fbxo45, Fbxo46, Fbxo47, Fbxo5, Fbxo7, Fbxo9, Fbxw10, Fbxw11, Fbxw17, Fbxw2, Fbxw4, Fbxw5, Fbxw7, Fbxw8, Fbxw9, Fcer1g, Fcf1, Fcgbp, Fcgbpl1,
Fcgrt, Fcho1, Fcho2, Fchsd1, Fchsd2, Fcmr, Fcna, Fcnb, Fcor, Fcsk, Fdft1, Fdps, Fdx1, Fdxacb1, Fdxr, Fech, Fem1a, Fem1c, Fen1, Fer, Fer1l4, Fer1l6, Fermt1, Fermt2, Ferry3,
Fetub, Fev, Fez1, Fez2, Fezf1, Fezf2, Ffar1, Ffar2, Ffar4, Fgd1, Fgd2, Fgd3, Fgd4, Fgd5, Fgd6, Fgf1, Fgf10, Fgf11, Fgf12, Fgf13, Fgf14, Fgf15, Fgf16, Fgf18, Fgf20,
Fgf22, Fgf3, Fgf4, Fgf5, Fgf6, Fgf8, Fgfr1, Fgfr1op2, Fgfr2, Fgfr3, Fgfr4, Fgfrl1, Fggy, Fgr, Fh1, Fhad1, Fhdc1, Fhip1b, Fhip2a, Fhl1, Fhl2, Fhl3, Fhl4, Fhod1, Fhod3,
Fibcd1, Ficd, Fig4, Fign, Fignl1, Filip1, Filip1l, Fimp1, Fip1l1, Fis1, Fitm1, Fitm2, Fiz1, Fkbp10, Fkbp14, Fkbp15, Fkbp1a, Fkbp1b, Fkbp2, Fkbp4, Fkbp6, Fkbp7, Fkbp8, Fkbp9, Fktn,
Flcn, Fli1, Flii, Flna, Flnb, Flot2, Flrt1, Flrt3, Flt1, Flt3, Flt3l, Flt4, Flvcr1, Flvcr2, Flywch1, Flywch2, Fmc1, Fmn1, Fmn2, Fmnl1, Fmnl2, Fmnl3, Fmo2, Fmo5, Fmod,
Fn1, Fn3k, Fn3krp, Fnbp1, Fnbp4, Fndc1, Fndc10, Fndc11, Fndc3a, Fndc3b, Fndc3c1, Fndc4, Fndc8, Fnip1, Fnip2, Fntb, Focad, Folh1, Folr1, Fos, Fosb, Fosl1, Fosl2, Foxa1, Foxa2,
Foxa3, Foxb1, Foxb2, Foxc2, Foxe1, Foxf1, Foxf2, Foxh1, Foxi1, Foxi2, Foxi3, Foxj2, Foxj3, Foxk1, Foxk2, Foxl3, Foxm1, Foxn1, Foxn2, Foxn3, Foxn4, Foxo1, Foxo4, Foxp1, Foxp2,
Foxp4, Foxq1, Foxr1, Foxred1, Fpgs, Fpgt, Fra10ac1, Fras1, Frat1, Frat2, Frem1, Frem2, Frg2f1, Frmd3, Frmd4a, Frmd4b, Frmd5, Frmd6, Frmd8, Frmpd1, Frrs1l, Frs2, Frs3, Fry, Fryl,
Frzb, Fscn1, Fscn2, Fsd1l, Fsip2, Fstl1, Fstl3, Fstl5, Fth1, Ftl1, Ftmt, Fto, Ftsj1, Ftsj3, Fubp1, Fubp3, Fuca1, Fuca2, Fundc1, Fuom, Furin, Fus, Fut10, Fut2b, Fut7,
Fut8, Fut9, Fuz, Fxn, Fxr1, Fxr2, Fxyd1, Fxyd3, Fxyd4, Fxyd5, Fyb2, Fyco1, Fyn, Fyttd1, Fzd10, Fzd2, Fzd3, Fzd4, Fzd5, Fzd6, Fzd7, Fzd8, Fzd9, G2e3, G3bp1,
G3bp2, G6pc3, Gaa, Gab1, Gab2, Gab3, Gabarapl1, Gabarapl2, Gabpa, Gabpb1, Gabpb2, Gabra1, Gabra2, Gabra4, Gabra5, Gabrb1, Gabrb2, Gabrb3, Gabrd, Gabrg1, Gabrg3, Gabrp, Gabrq, Gabrr2, Gad1,
Gad2, Gadd45a, Gadd45g, Gadl1, Gak, Gal, Gal3st1, Gal3st3, Gal3st4, Galk1, Galk2, Galnt1, Galnt10, Galnt11, Galnt12, Galnt13, Galnt14, Galnt15, Galnt16, Galnt17, Galnt18, Galnt2, Galnt3, Galnt4, Galnt6,
Galnt7, Galnt9, Galp, Galr2, Galr3, Gan, Ganab, Gapvd1, Gar1, Garem1, Garem2, Garin1a, Garin3, Garnl3, Garre1, Gars1, Gart, Gas1, Gas2, Gas2l1, Gas7, Gask1a, Gask1b, Gast, Gata1,
Gata2, Gata3, Gata3os, Gata3un, Gata4, Gatad2a, Gatad2b, Gatb, Gatc, Gatd1, Gatd3a, Gatm, Gba2, Gbe1, Gbf1, Gbgt1, Gbp4, Gbx1, Gcat, Gcc1, Gcc2, Gcdh, Gcfc2, Gcgr, Gchfr,
Gck, Gckr, Gclm, Gcn1, Gcnt1, Gcnt2, Gcnt7, Gcsam, Gcsh, Gda, Gdap2, Gde1, Gdf1, Gdf10, Gdf11, Gdf15, Gdf3, Gdf5, Gdf6, Gdf7, Gdf9, Gdi1, Gdi2, Gdnf, Gdpd2,
Gdpd4, Gdpd5, Gem, Gemin2, Gemin4, Gemin6, Gemin7, Gemin8, Gen1, Get4, Gfer, Gfi1b, Gfm1, Gfm2, Gfod1, Gfod2, Gfpt1, Gfpt2, Gfra1, Gfra3, Gfra4, Gfus, Gga1, Gga3, Ggact,
Ggct, Ggcx, Ggh, Ggn, Ggnbp1, Ggnbp2, Ggt1, Ggt5, Ggt7, Ggta1, Ghdc, Ghitm, Ghr, Ghrh, Ghrhr, Ghrl, Ghsr, Gigyf2, Gimap1, Gimap8, Gimap9, Gin1, Ginm1, Gins1, Gins2,
Gins3, Gipc2, Gipc3, Gipr, Git1, Git2, Gja1, Gja3, Gja4, Gja5, Gjb1, Gjb2, Gjb4, Gjb5, Gjb6, Gjc1, Gjc3, Gjd2, Gk2, Gk5, Gkap1, Glb1l, Glb1l2, Glcci1, Glce,
Gldc, Gldn, Gle1, Gli2, Gli3, Glipr1l2, Glipr2, Glis1, Glis2, Glis3, Glmn, Glod4, Glp1r, Glra1, Glra3, Glrb, Glrx2, Glrx3, Glrx5, Gls, Gls2, Glt28d2, Glt6d2, Glt8d1, Glt8d2,
Gltd3, Gltp, Glud1, Glul, Glyr1, Gm10135, Gm10190, Gm10198, Gm10271, Gm10295, Gm10300, Gm10306, Gm10308, Gm10384, Gm10401, Gm10447, Gm10549, Gm10577, Gm10643, Gm10644, Gm10645, Gm10663, Gm10684, Gm10778, Gm10797,
Gm10840, Gm10941, Gm10961, Gm11037, Gm11042, Gm1110, Gm11149, Gm11175, Gm1123, Gm11444, Gm11627, Gm11733, Gm11939, Gm11992, Gm12258, Gm12689, Gm12728, Gm128, Gm12830, Gm13539, Gm13547, Gm136, Gm13889, Gm14137, Gm14190,
Gm14403, Gm15217, Gm16253, Gm17087, Gm17387, Gm17428, Gm17455, Gm17617, Gm19426, Gm20390, Gm20403, Gm20422, Gm20431, Gm20441, Gm20503, Gm20517, Gm20521, Gm20532, Gm20537, Gm20604, Gm20662, Gm20671, Gm20683, Gm20695, Gm20696,
Gm20715, Gm21863, Gm21886, Gm21958, Gm21961, Gm21969, Gm21974, Gm21981, Gm21985, Gm21992, Gm2381, Gm26596, Gm266, Gm26620, Gm26897, Gm26920, Gm26938, Gm26965, Gm27029, Gm28036, Gm28038, Gm28042, Gm28043, Gm28044, Gm28047,
Gm28051, Gm28230, Gm28305, Gm28374, Gm2897, Gm29394, Gm29427, Gm2a, Gm3252, Gm3336, Gm3411, Gm3625, Gm37240, Gm37988, Gm4131, Gm42669, Gm42688, Gm42957, Gm43552, Gm43720, Gm43738, Gm44503, Gm4491, Gm4707, Gm49342,
Gm49486, Gm49948, Gm5089, Gm5113, Gm5134, Gm5148, Gm527, Gm5447, Gm5464, Gm5468, Gm5475, Gm5617, Gm6034, Gm6658, Gm6899, Gm7008, Gm7276, Gm8113, Gm8237, Gm826, Gm8281, Gm867, Gm973, Gm9776, Gm9817,
Gm9837, Gm9903, Gm9922, Gm9936, Gm9945, Gm9949, Gm9955, Gm9958, Gm9961, Gm9978, Gm9996, Gmcl1, Gmds, Gmeb1, Gmeb2, Gmfg, Gmip, Gmnn, Gmppa, Gmppb, Gmpr, Gmpr2, Gna11, Gna12, Gna13,
Gna14, Gna15, Gnai1, Gnai2, Gnal, Gnao1, Gnaq, Gnas, Gnat1, Gnat2, Gnaz, Gnb1, Gnb2, Gnb3, Gnb4, Gne, Gng10, Gng12, Gng13, Gng14, Gng2, Gng4, Gng5, Gng7, Gng8,
Gngt2, Gnl1, Gnl2, Gnl3, Gnl3l, Gnmt, Gnpat, Gnpda1, Gnptab, Gns, Golga1, Golga2, Golga3, Golga4, Golga5, Golga7, Golga7b, Golgb1, Golim4, Golm1, Golm2, Golph3l, Golt1b, Gon7, Gopc,
Gorasp1, Gorasp2, Gosr1, Got1, Got2, Gpa33, Gpaa1, Gpalpp1, Gpam, Gpat2, Gpat3, Gpat4, Gpatch1, Gpatch11, Gpatch2, Gpatch2l, Gpatch4, Gpatch8, Gpbp1, Gpbp1l1, Gpc1, Gpc2, Gpc3, Gpc5, Gpcpd1,
Gpd1, Gpd1l, Gpd2, Gper1, Gphn, Gphr, Gpi1, Gpkow, Gpld1, Gpm6b, Gpn1, Gpn3, Gpr101, Gpr107, Gpr12, Gpr132, Gpr135, Gpr137, Gpr137c, Gpr139, Gpr143, Gpr146, Gpr153, Gpr155, Gpr156,
Gpr158, Gpr160, Gpr165, Gpr173, Gpr176, Gpr180, Gpr183, Gpr19, Gpr20, Gpr21, Gpr25, Gpr27, Gpr3, Gpr37, Gpr37l1, Gpr39, Gpr4, Gpr45, Gpr50, Gpr6, Gpr61, Gpr62, Gpr63, Gpr68, Gpr75,
Gpr83, Gpr85, Gpr88, Gprasp2, Gprasp3, Gprc5a, Gprc5b, Gprc5c, Gprin1, Gprin3, Gps1, Gpsm1, Gpsm2, Gpt, Gpt2, Gpx1, Gpx3, Gpx4, Gpx7, Gpx8, Gramd1a, Gramd1b, Gramd1c, Gramd2a, Gramd2b,
Gramd4, Grb10, Grb14, Grb2, Grb7, Grcc10, Greb1, Greb1l, Grem1, Grep1, Grhl3, Grhpr, Gria1, Gria2, Gria3, Gria4, Grid1, Grid2, Grid2ip, Grik2, Grik3, Grik4, Grin1, Grin2a, Grin2b,
Grin2c, Grin2d, Grin3a, Grin3b, Grip1, Grip2, Gripap1, Grk2, Grk3, Grk4, Grk5, Grk6, Grm1, Grm3, Grm6, Grm7, Grm8, Grn, Grp, Grpel2, Grpr, Grsf1, Grtp1, Gsap, Gsc,
Gscdt, Gsdma, Gsdmd, Gsdme, Gse1, Gsg1, Gsg1l, Gsg1l2, Gsk3a, Gsk3b, Gskip, Gsn, Gspt2, Gss, Gsta2, Gsta3, Gstcd, Gstk1, Gstm1, Gstm4, Gstm5, Gstm6, Gstm7, Gsto1, Gsto2,
Gstt1, Gstt2, Gstt3, Gtf2a1, Gtf2a1l, Gtf2a2, Gtf2b, Gtf2e1, Gtf2e2, Gtf2f1, Gtf2f2, Gtf2h1, Gtf2h2, Gtf2h3, Gtf2h5, Gtf2i, Gtf2ird1, Gtf3a, Gtf3c1, Gtf3c3, Gtf3c4, Gtf3c5, Gtf3c6, Gtpbp1, Gtpbp10,
Gtpbp2, Gtpbp3, Gtpbp4, Gtpbp6, Gtpbp8, Gtsf1, Guca2a, Guca2b, Gucd1, Gucy1a1, Gucy1a2, Gucy2c, Guf1, Guk1, Gulp1, Gxylt1, Gxylt2, Gyg1, Gypa, Gypc, Gys1, Gzmm, H13, H1f1, H1f10,
H1f2, H1f3, H1f4, H1f8, H1f9, H2-T23, H2-T5, H2ac1, H2ac18, H2ac20, H2ac25, H2aj, H2az2, H2bc1, H2bc27, H2bc3, H3-3a, H3c2, H4c1, H60b, H60c, Habp4, Hacd1, Hacd2, Hacd4,
Hace1, Hacl1, Hadha, Hadhb, Hagh, Haghl, Hal, Hamp, Hamp2, Hand1, Hand2, Hapln1, Hapln2, Hapln3, Hapln4, Harbi1, Hars1, Hars2, Has2, Hat1, Haus1, Haus2, Haus3, Haus4, Haus5,
Haus7, Haus8, Hax1, Hbegf, Hbp1, Hbq1b, Hc, Hcar1, Hccs, Hcfc1, Hcfc2, Hcls1, Hcn2, Hcn4, Hcrtr2, Hcst, Hdac10, Hdac11, Hdac4, Hdac5, Hdac6, Hdac7, Hdc, Hddc2, Hddc3,
Hdgf, Hdgfl1, Hdgfl2, Hdgfl3, Hdhd2, Hdhd3, Hdlbp, Hdx, Heatr3, Heatr5a, Heatr5b, Heatr6, Hebp1, Hebp2, Heca, Hectd1, Hectd2, Hectd3, Hectd4, Hecw2, Heg1, Helb, Hells, Helq, Helz,
Helz2, Hemk1, Hemk2, Henmt1, Hepacam2, Herc1, Herc2, Herc3, Herc6, Herpud1, Herpud2, Hes1, Hes2, Hes5, Hes6, Hes7, Hexd, Hexim1, Hey2, Heyl, Hfe, Hfm1, Hgf, Hgfac, Hgh1,
Hgsnat, Hhat, Hhex, Hhip, Hhipl2, Hic1, Hic2, Hid1, Hif1an, Hif3a, Higd1c, Hikeshi, Hilpda, Hinfp, Hint1, Hint2, Hint3, Hip1, Hip1r, Hipk2, Hipk3, Hipk4, Hirip3, Hivep2, Hivep3,
Hjurp, Hk1, Hk2, Hkdc1, Hlcs, Hlf, Hltf, Hlx, Hmbox1, Hmbs, Hmces, Hmcn1, Hmcn2, Hmg20a, Hmg20b, Hmgb1, Hmgb3, Hmgcl, Hmgcll1, Hmgcr, Hmgcs1, Hmgcs2, Hmgn2, Hmgn3, Hmgn5,
Hmgxb3, Hmgxb4, Hmmr, Hmox1, Hmox2, Hmx1, Hmx2, Hmx3, Hnf1a, Hnf1b, Hnrnpa3, Hnrnpab, Hnrnpc, Hnrnpd, Hnrnpdl, Hnrnpf, Hnrnph1, Hnrnpk, Hnrnpl, Hnrnpll, Hnrnpr, Hnrnpu, Hnrnpul2, Hoga1, Homer1,
Homer2, Homer3, Homez, Hook1, Hook3, Hormad1, Hormad2, Hoxa1, Hoxa2, Hoxa3, Hoxa4, Hoxa5, Hoxa7, Hoxa9, Hoxb1, Hoxb13, Hoxb2, Hoxb3, Hoxb4, Hoxb5, Hoxb9, Hoxc10, Hoxc11, Hoxc13, Hoxc5,
Hoxc6, Hoxc8, Hoxc9, Hoxd1, Hoxd10, Hoxd12, Hoxd13, Hoxd3, Hoxd4, Hoxd8, Hoxd9, Hp, Hp1bp3, Hpcal4, Hpd, Hpdl, Hpgd, Hpgds, Hpn, Hps1, Hps3, Hps4, Hps5, Hps6, Hpse,
Hr, Hras, Hrh1, Hrh3, Hrk, Hrob, Hs1bp3, Hs2st1, Hs3st1, Hs3st2, Hs3st3a1, Hs3st5, Hs3st6, Hs6st1, Hs6st3, Hsbp1, Hscb, Hsd11b1, Hsd11b2, Hsd17b1, Hsd17b10, Hsd17b11, Hsd17b12, Hsd17b14, Hsd17b2,
Hsd17b3, Hsd17b4, Hsd17b7, Hsd3b6, Hsd3b7, Hsdl1, Hsdl2, Hsf1, Hsf2, Hsf2bp, Hsf4, Hsh2d, Hsp90aa1, Hsp90ab1, Hsp90b1, Hspa12a, Hspa12b, Hspa13, Hspa2, Hspa4, Hspa4l, Hspa9, Hspb1, Hspb2, Hspb3,
Hspb6, Hspb7, Hspb8, Hspbap1, Hspbp1, Hspd1, Hspe1, Hspg2, Hsph1, Htatip2, Htatsf1, Htr1b, Htr1d, Htr1f, Htr2a, Htr2c, Htr3a, Htr4, Htr5a, Htr5b, Htr6, Htra1, Htra2, Htra3, Htra4,
Hunk, Hus1, Hus1b, Huwe1, Hvcn1, Hyal2, Hyal3, Hycc1, Hycc2, Hydin, Hyi, Hykk, Hyls1, Hyou1, Hypk, Iah1, Iars1, Iba57, Ibtk, Ica1, Ica1l, Icam1, Icam2, Icam5, Ice1,
Ice2, Icmt, Icosl, Id2, Id3, Id4, Idh1, Idh2, Idh3a, Idh3b, Idi1, Idnk, Ido1, Ido2, Ids, Idua, Ier3ip1, Ier5, Ier5l, Iffo1, Iffo2, Ifi27l2a, Ifi44l, Ifih1, Ifit2,
Ifitm1, Ifitm10, Ifitm3, Ifitm7, Ifnar1, Ifnar2, Ifngr1, Ifngr2, Ifnl2, Ifrd1, Ifrd2, Ift122, Ift140, Ift172, Ift20, Ift22, Ift25, Ift38, Ift43, Ift46, Ift52, Ift54, Ift56, Ift57, Ift70a2,
Ift74, Ift81, Ift88, Iftap, Igbp1, Igbp1b, Igdcc3, Igf1, Igf1r, Igf2, Igf2bp2, Igf2bp3, Igf2r, Igfals, Igfbp2, Igfbp3, Igfbp4, Igfbp5, Igfbp6, Igfbp7, Igfbpl1, Igfn1, Ighmbp2, Iglon5, Igsf1,
Igsf10, Igsf11, Igsf21, Igsf23, Igsf3, Igsf5, Igsf8, Igsf9, Igsf9b, Ihh, Ikbip, Ikbkb, Ikbke, Ikbkg, Ikzf2, Ikzf3, Ikzf4, Ikzf5, Il10, Il10ra, Il10rb, Il11, Il11ra1, Il12a, Il12b,
Il12rb2, Il13, Il13ra1, Il15ra, Il16, Il17b, Il17c, Il17d, Il17rb, Il17rc, Il17rd, Il17re, Il18r1, Il1r1, Il1r2, Il1rap, Il1rapl2, Il20ra, Il20rb, Il21r, Il22ra1, Il27ra, Il2ra, Il2rb, Il31,
Il34, Il4i1, Il4ra, Il6, Il6ra, Il6st, Il7, Ildr1, Ildr2, Ilk, Immp1l, Immp2l, Immt, Imp4, Impa1, Impa2, Impact, Impdh1, Impdh2, Inafm1, Inafm2, Inava, Incenp, Ing1, Ing2,
Ing3, Ing5, Inha, Inhba, Inhbb, Inhbe, Inhca, Inip, Inka1, Inka2, Ino80, Ino80b, Ino80c, Ino80d, Ino80e, Inpp1, Inpp4a, Inpp4b, Inpp5a, Inpp5b, Inpp5d, Inpp5e, Inpp5f, Inpp5j, Inpp5k,
Inppl1, Insc, Insig2, Insm1, Insr, Insyn1, Insyn2a, Ints1, Ints10, Ints12, Ints2, Ints4, Ints5, Ints6, Ints6l, Ints8, Ints9, Intu, Ip6k1, Ip6k2, Ip6k3, Ipmk, Ipo13, Ipo4, Ipo5,
Ipo9, Ipp, Iqank1, Iqcb1, Iqce, Iqcf3, Iqcg, Iqch, Iqck, Iqgap1, Iqgap2, Iqgap3, Iqsec1, Iqsec2, Iqsec3, Iqub, Irag1, Irak1, Irak1bp1, Irak2, Irak4, Irf2, Irf2bp2, Irf2bpl, Irf3,
Irf4, Irf5, Irf6, Irf7, Irf8, Irf9, Irgc, Irgq, Irs2, Irx1, Irx2, Irx4, Irx5, Irx6, Isca1, Isca2, Iscu, Isg20l2, Isl1, Isl2, Islr, Islr2, Ism1, Ism2, Isoc2a,
Isoc2b, Ist1, Isx, Isy1, Isyna1, Itch, Itfg1, Itfg2, Itga1, Itga10, Itga2, Itga2b, Itga3, Itga4, Itga5, Itga6, Itga7, Itga8, Itga9, Itgad, Itgal, Itgam, Itgav, Itgb1, Itgb1bp1,
Itgb2l, Itgb3bp, Itgb4, Itgb5, Itgb7, Itgbl1, Itih3, Itih4, Itih5, Itm2a, Itm2b, Itm2c, Itpa, Itpk1, Itpka, Itpkc, Itpr1, Itpr2, Itpr3, Itprid2, Itprip, Itpripl1, Itpripl2, Itsn1, Itsn2,
Ivd, Izumo1r, Izumo4, Jade1, Jade3, Jag1, Jag2, Jak1, Jak2, Jak3, Jakmip1, Jakmip2, Jakmip3, Jam2, Jam3, Jaml, Jarid2, Jazf1, Jcad, Jdp2, Jhy, Jkamp, Jmjd1c, Jmjd6, Jmjd7,
Jmjd8, Jmy, Josd1, Josd2, Jph2, Jph3, Jph4, Jpt1, Jrkl, Jtb, Jun, Jup, Kalrn, Kank1, Kank2, Kank4, Kansl1, Kansl1l, Kansl3, Kantr, Kars1, Kat14, Kat2a, Kat2b, Kat5,
Kat6a, Kat6b, Kat7, Katna1, Katnal1, Katnal2, Katnbl1, Katnip, Kazald1, Kazn, Kbtbd11, Kbtbd12, Kbtbd13, Kbtbd2, Kbtbd4, Kcmf1, Kcna1, Kcna2, Kcna4, Kcna6, Kcna7, Kcnab2, Kcnab3, Kcnb1, Kcnb2,
Kcnc1, Kcnc2, Kcnc4, Kcnd2, Kcnd3, Kcne1, Kcne2, Kcne3, Kcne5, Kcnf1, Kcng1, Kcng2, Kcng3, Kcng4, Kcnh1, Kcnh2, Kcnh3, Kcnh4, Kcnh5, Kcnh6, Kcnh7, Kcnh8, Kcnip1, Kcnip2, Kcnip3,
Kcnip4, Kcnj10, Kcnj11, Kcnj12, Kcnj14, Kcnj2, Kcnj3, Kcnj4, Kcnj5, Kcnj8, Kcnj9, Kcnk10, Kcnk12, Kcnk13, Kcnk16, Kcnk18, Kcnk2, Kcnk3, Kcnk5, Kcnk6, Kcnk9, Kcnma1, Kcnmb4, Kcnn2, Kcnn3,
Kcnn4, Kcnq1, Kcnq2, Kcnq3, Kcnq4, Kcnq5, Kcns1, Kcns2, Kcns3, Kcnt1, Kcnt2, Kcp, Kctd1, Kctd10, Kctd12, Kctd13, Kctd14, Kctd15, Kctd17, Kctd18, Kctd19, Kctd2, Kctd21, Kctd3, Kctd5,
Kctd6, Kctd7, Kctd8, Kctd9, Kdelr1, Kdelr3, Kdf1, Kdg4, Kdm1a, Kdm1b, Kdm2b, Kdm3b, Kdm4a, Kdm4b, Kdm4d, Kdm5a, Kdm5b, Kdm5c, Kdm6b, Kdm7a, Kdm8, Kdr, Kdsr, Keap1, Khdc4,
Khdrbs2, Khdrbs3, Khk, Khnyn, Khsrp, Kiaa0100, Kiaa0895, Kif11, Kif12, Kif13a, Kif13b, Kif15, Kif16b, Kif17, Kif18a, Kif18b, Kif19a, Kif19b, Kif1a, Kif20b, Kif21b, Kif24, Kif26a, Kif26b, Kif2a,
Kif2b, Kif3a, Kif3b, Kif5c, Kif6, Kif7, Kif9, Kifc2, Kifc3, Kifc5b, Kin, Kirrel1, Kirrel2, Kirrel3, Kiss1r, Kit, Kitl, Kiz, Klc1, Klc2, Klc3, Klc4, Klf10, Klf11, Klf13,
Klf14, Klf16, Klf17, Klf3, Klf5, Klf7, Klf8, Klf9, Klhdc1, Klhdc10, Klhdc2, Klhdc4, Klhdc7b, Klhdc8a, Klhdc8b, Klhdc9, Klhl10, Klhl12, Klhl13, Klhl15, Klhl17, Klhl18, Klhl2, Klhl20, Klhl21,
Klhl23, Klhl25, Klhl26, Klhl28, Klhl29, Klhl3, Klhl31, Klhl32, Klhl34, Klhl35, Klhl36, Klhl7, Klk1, Klk11, Klk1b22, Klk1b4, Klk1b5, Klk6, Klk7, Klk8, Klre1, Klrg2, Kmt2a, Kmt2d, Kmt5a,
Kmt5c, Kndc1, Knop1, Knstrn, Kntc1, Kpna1, Kpna3, Kpna4, Kpna7, Kpnb1, Krabd3, Krcc1, Kremen1, Kremen2, Kri1, Krit1, Krt12, Krt13, Krt14, Krt15, Krt16, Krt17, Krt18, Krt2, Krt20,
Krt222, Krt23, Krt26, Krt27, Krt28, Krt31, Krt33a, Krt33b, Krt4, Krt42, Krt7, Krt71, Krt72, Krt78, Krt80, Krt81, Krt83, Krt86, Krt87, Krt9, Krtap10-29, Krtap10-33, Krtap10-34, Krtap12-1, Krtap12-22,
Krtap15-1, Krtap19-3, Krtap4-16, Krtap4-2, Krtap4-24, Krtap5-3, Krtcap2, Krtcap3, Ksr1, Ksr2, Ktn1, Kxd1, Kyat1, Kyat3, L1cam, L1td1, L2hgdh, L3hypdh, L3mbtl1, L3mbtl2, L3mbtl3, L3mbtl4, Lacc1, Lactb, Lactb2,
Lag3, Lage3, Lama1, Lama2, Lama3, Lama4, Lama5, Lamb1, Lamb2, Lamb3, Lamc1, Lamc2, Lamc3, Lamp2, Lamp5, Lamtor1, Lamtor2, Lamtor3, Lamtor4, Lamtor5, Lancl1, Laptm4a, Laptm4b, Large1, Large2,
Larp1, Larp1b, Larp4b, Larp6, Larp7, Lars2, Las1l, Lasp1, Lat, Lat2, Lats1, Lats2, Lax1, Layn, Lbh, Lbp, Lbr, Lbx1, Lbx2, Lca5, Lcat, Lclat1, Lcn12, Lcn2, Lcn3,
Lcn5, Lcn6, Lcn9, Lcor, Lcp1, Lctl, Ldaf1, Ldah, Ldb1, Ldb2, Ldb3, Ldha, Ldhb, Ldhc, Ldlr, Ldlrad2, Ldlrad3, Ldlrad4, Ldoc1, Lef1, Lefty1, Lefty2, Lemd1, Lemd2, Lemd3,
Leng8, Leng9, Leo1, Lep, Lepr, Leprot, Leprotl1, Letm1, Letmd1, Lfng, Lgals1, Lgals12, Lgals3, Lgals3bp, Lgals4, Lgals7, Lgals8, Lgals9, Lgalsl, Lgi1, Lgi2, Lgi3, Lgi4, Lgmn, Lgr4,
Lgr5, Lgr6, Lhb, Lhcgr, Lhfpl2, Lhfpl3, Lhfpl4, Lhfpl6, Lhpp, Lhx1, Lhx2, Lhx3, Lhx4, Lhx5, Lhx6, Lhx9, Liat1, Lif, Lifr, Lig1, Lig3, Lig4, Lim2, Lima1, Limch1,
Limd2, Lime1, Limk1, Limk2, Lims1, Lims2, Lin28a, Lin37, Lin52, Lin54, Lin7a, Lin7b, Lin7c, Lin9, Lingo1, Lingo2, Lingo3, Lins1, Lipg, Liph, Lipo3, Lipt1, Lipt2, Litaf, Litafd,
Lix1l, Llgl2, Llph, Lman1, Lman2l, Lmbr1, Lmbr1l, Lmbrd1, Lmbrd2, Lmcd1, Lmf1, Lmf2, Lmln, Lmna, Lmnb1, Lmnb2, Lmo1, Lmo2, Lmo3, Lmo4, Lmo7, Lmod1, Lmod2, Lmod3, Lmtk2,
Lmtk3, Lmx1a, Lnpep, Lnpk, Lnx1, Lnx2, Lonp1, Lonp2, Lonrf1, Lonrf2, Lonrf3, Loxhd1, Loxl3, Loxl4, Lpar1, Lpar2, Lpar3, Lpar5, Lpcat1, Lpcat3, Lpcat4, Lpgat1, Lpin1, Lpin2, Lpin3,
Lpp, Lrat, Lratd1, Lrba, Lrch1, Lrch3, Lrch4, Lrfn1, Lrfn2, Lrfn3, Lrfn4, Lrfn5, Lrguk, Lrif1, Lrig1, Lrit1, Lrit3, Lrmda, Lrp1, Lrp10, Lrp11, Lrp12, Lrp1b, Lrp2, Lrp2bp,
Lrp3, Lrp4, Lrp5, Lrp6, Lrp8, Lrpap1, Lrpprc, Lrr1, Lrrc1, Lrrc10, Lrrc10b, Lrrc14, Lrrc15, Lrrc17, Lrrc18, Lrrc2, Lrrc24, Lrrc27, Lrrc28, Lrrc32, Lrrc34, Lrrc36, Lrrc37, Lrrc37a, Lrrc3b,
Lrrc3c, Lrrc4, Lrrc40, Lrrc41, Lrrc42, Lrrc43, Lrrc45, Lrrc46, Lrrc47, Lrrc49, Lrrc4b, Lrrc4c, Lrrc51, Lrrc52, Lrrc55, Lrrc56, Lrrc57, Lrrc58, Lrrc59, Lrrc61, Lrrc63, Lrrc66, Lrrc7, Lrrc71, Lrrc72,
Lrrc74b, Lrrc75a, Lrrc75b, Lrrc8a, Lrrc8b, Lrrc8c, Lrrc8d, Lrrc8e, Lrrc9, Lrrcc1, Lrrd1, Lrrfip1, Lrrfip2, Lrriq1, Lrriq3, Lrriq4, Lrrk1, Lrrk2, Lrrn2, Lrrn3, Lrrn4, Lrrn4cl, Lrrtm1, Lrrtm3, Lrtm2,
Lrwd1, Lsamp, Lsg1, Lsm10, Lsm11, Lsm12, Lsm14a, Lsm14b, Lsm3, Lsm4, Lsm5, Lsm6, Lsm7, Lsm8, Lsp1, Lsr, Lss, Ltb4r2, Ltbp1, Ltbp2, Ltbp4, Ltbr, Ltf, Ltk, Ltn1,
LTO1, Ltv1, Luc7l, Luc7l2, Lurap1, Luzp1, Luzp2, Lvrn, Lxn, Ly6d, Ly6e, Ly6h, Ly6k, Ly75, Ly86, Lyar, Lyl1, Lyn, Lynx1, Lypd1, Lypd2, Lypd3, Lypd4, Lypd5, Lypd6,
Lypd6b, Lypd9, Lypla1, Lyrm2, Lyrm7, Lyrm9, Lyset, Lysmd1, Lysmd2, Lysmd3, Lysmd4, Lyve1, Lyzl4, Lzic, Lztfl1, Lztr1, Lzts1, Lzts2, Lzts3, Mab21l2, Mab21l3, Mab21l4, Macf1, Macir, Maco1,
Macrod1, Macrod2, Macroh2a1, Mad1l1, Mad2l1, Mad2l1bp, Mad2l2, Madd, Mael, Maf, Maf1, Mafa, Mafb, Maff, Mafg, Mafk, Mag, Mageb16, Mageh1, Magel2, Magi1, Magi2, Magi3, Magix, Magoh,
Magohb, Magt1, Maip1, Majin, Mak, Mak16, Mal, Mal2, Mall, Malt1, Maml1, Maml2, Maml3, Mamld1, Mamstr, Man1a, Man1b1, Man1c1, Man2a2, Man2b1, Man2b2, Man2c1, Manba, Maneal, Manf,
Mansc1, Maoa, Maob, Map1lc3a, Map1lc3b, Map1s, Map2k2, Map2k3, Map2k4, Map2k5, Map2k6, Map2k7, Map3k1, Map3k10, Map3k12, Map3k14, Map3k15, Map3k2, Map3k20, Map3k3, Map3k4, Map3k5, Map3k6, Map3k7cl, Map3k8,
Map3k9, Map4, Map4k1, Map4k2, Map4k3, Map4k4, Map4k5, Map6, Map6d1, Map7, Map7d1, Map7d2, Map9, Mapda, Mapk1, Mapk10, Mapk11, Mapk12, Mapk15, Mapk1ip1, Mapk1ip1l, Mapk3, Mapk4, Mapk6, Mapk7,
Mapk8ip2, Mapk8ip3, Mapk9, Mapkap1, Mapkapk2, Mapkapk3, Mapkapk5, Mapkbp1, Mapre1, Mapre2, Mapre3, Marchf1, Marchf10, Marchf11, Marchf3, Marchf4, Marchf5, Marchf7, Marchf8, Marchf9, Marcks, Marf1, Mark1, Mark2, Mark3,
Mars1, Marveld1, Marveld2, Marveld3, Maskbp3, Masp1, Mast1, Mast2, Mast3, Mast4, Mastl, Mat2b, Matcap1, Matk, Matn2, Matn3, Matn4, Matr3, Mau2, Mavs, Max, Mb, Mb21d2, Mbd2, Mbd3,
Mbd4, Mbd5, Mbd6, Mbip, Mblac2, Mbnl1, Mbnl2, Mbnl3, Mboat1, Mboat2, Mboat7, Mbp, Mbtd1, Mbtps1, Mbtps2, Mc3r, Mc4r, Mc5r, Mcam, Mcat, Mcc, Mccc1, Mccc2, Mcee, Mcf2l,
Mcfd2, Mcidas, Mcl1, Mcm10, Mcm3, Mcm3ap, Mcm4, Mcm7, Mcm8, Mcmbp, Mcmdc2, Mcoln1, Mcoln2, Mcoln3, Mcph1, Mcrip1, Mctp1, Mctp2, Mcts2, Mcu, Mcub, Mcur1, Mdfi, Mdfic2, Mdga1,
Mdga2, Mdh1, Mdh2, Mdk, Mdm4, Mdn1, Mdp1, Me1, Me2, Me3, Mea1, Meaf6, Mecom, Mecr, Med12, Med12l, Med13, Med13l, Med14, Med16, Med17, Med18, Med20, Med24, Med25,
Med27, Med28, Med29, Med30, Med31, Med6, Med9, Mef2a, Mef2b, Mef2c, Mef2d, Megf10, Megf11, Megf6, Megf8, Megf9, Mei1, Mei4, Meig1, Meikin, Meiob, Meioc, Meiosin, Meis1, Meis2,
Meis3, Melk, Meltf, Memo1, Mepce, Mertk, Mesd, Mest, Met, Metap1, Metap1d, Metap2, Metrn, Metrnl, Mettl1, Mettl13, Mettl15, Mettl18, Mettl2, Mettl21a, Mettl22, Mettl23, Mettl24, Mettl25, Mettl25b,
Mettl26, Mettl27, Mettl28, Mettl3, Mettl4, Mettl5, Mettl8, Mettl9, Mex3c, Mex3d, Mfap1a, Mfap1b, Mfap3, Mfap3l, Mfap4, Mff, Mfge8, Mfhas1, Mfn1, Mfng, Mfsd1, Mfsd11, Mfsd12, Mfsd2a, Mfsd2b

Transcription factor: Utf1 (undifferentiated embryonic cell transcription factor 1)
